Organism: Danio rerio
Source: Alliance of Genome Resources disease annotations
Evidence codes: IEA electronic annotation

Associated genes (9):
- ifng1 (interferon gamma 1): marker via orthology, IEA based on IFNG (Hsa)
- ifng1r (interferon gamma related): marker via orthology, IEA based on IFNG (Hsa)
- mhc2d8.45b1 (major histocompatibility complex class II d8.45b1): implicated via orthology, IEA based on HLA-DQB1 (Hsa), HLA-DRB1 (Hsa), HLA-DRB5 (Hsa)
- mhc2dab (major histocompatibility complex class II DAB gene): implicated via orthology, IEA based on HLA-DQB1 (Hsa), HLA-DRB1 (Hsa), HLA-DRB5 (Hsa)
- mhc2dbb (major histocompatibility complex class II DBB gene): implicated via orthology, IEA based on HLA-DQB1 (Hsa), HLA-DRB1 (Hsa), HLA-DRB5 (Hsa)
- mhc2dcb (major histocompatibility complex class II DCB gene): implicated via orthology, IEA based on HLA-DQB1 (Hsa), HLA-DRB1 (Hsa), HLA-DRB5 (Hsa)
- mhc2dgb (major histocompatibility complex class II DGB gene): implicated via orthology, IEA based on HLA-DQB1 (Hsa), HLA-DRB1 (Hsa), HLA-DRB5 (Hsa)
- nefla (neurofilament light chain a): marker via orthology, IEA based on NEFL (Hsa)
- neflb (neurofilament light chain b): marker via orthology, IEA based on NEFL (Hsa)

Disease: acute disseminated encephalomyelitis
An encephalomyelitis characterized by inflammation located in brain and located in spinal cord that damages myelin. It usually occurs after viral infection, but also following vaccination, bacterial or parasitic infection.
Identifier: DOID:639
Synonyms: acute disseminated encephalitis; acute disseminated encephalomyelitides; ADEM; postexanthem encephalomyelitis; postinfectious encephalomyelitis
Parent terms: is a encephalomyelitis; is a Demyelinating Autoimmune Diseases, CNS; is a viral infectious disease
